Atg8-family ligase activity
Xenopus laevis, Gene Ontology annotations

Catalysis of the covalent attachment of the ubiquitin-like protein Atg8 family modifier to phosphatidylethanolamine or phosphatidylserine on a membrane.

Identifier: GO:0019776
Synonyms: APG8 ligase activity; Atg8-like ligase activity
Parent terms: is a ubiquitin-like protein ligase activity
Aspect: molecular function
Evidence codes: ISS sequence or structural similarity

Genes annotated directly (1):
- atg3.S (autophagy related 3 S homeolog): enables, ISS
